Transcription factor: GATA6 (GATA binding protein 6) (part 2 of 4)
Species: Homo sapiens
Database: UniBind robust binding sites
Method: ChIP-seq peaks with a well-placed motif match, within 1000 bases of a transcription start site; from most of the collection's experiments

Genes with a site, most supported first, continued:
ABCD3, AC118469.2, DBT, CDC14A, NTNG1, ENSG00000289612, GPSM2, RBM15, RBM15-AS1, DDX20, LOC101928718, NRAS, ATP1A1, AL136376.1, TRIM45, GDAP2, ENSG00000223575, WARS2, WARS2-AS1, RNVU1-4, RNVU1-23, RNVU1-6, ENSG00000233396, AC239799.2, SETDB1,
CDC42SE1, MLLT11, RIIAD1, RPS27, HAX1, AQP10, MIR9-1, ENSG00000286151, OR10R2, LINC01133, PIGM, KCNJ10, UHMK1, NUF2, LOC127814295, RXRG, MIR1255B2, ENSG00000227177, NPHS2, RNU5F-2P, RGSL1, DHX9, ENSG00000287808, NMNAT2, ENSG00000285847,
NIBAN1, SWT1, ENSG00000238061, GS1-279B7.1, DDX59, LGR6, ADIPOR1, ENSG00000229652, BLACAT1, C4BPB, ENSG00000237074, ENSG00000203709, PLXNA2, LINC01717, HHAT, SLC30A1, PROX1-AS1, AC011700.1, ENSG00000213036, LINC02869, MARK1, RNU6-1248P, ENSG00000221406, AL591895.1, RN7SKP276,
C1orf198, COA6, COA6-AS1, ENSG00000229291, ENSG00000227854, GREM2, RGS7, LOC124904601, AKT3, KLF6, ENSG00000288755, CELF2, HMGB1P7, ARHGAP12, GJD4, HNRNPF, ENSG00000230555, MSMB, DRGX, ASAH2B, AL589794.2, PRKG1, DKK1, PRKG1-AS1, ENSG00000289158,
ANK3, ARID5B, ENSG00000213025, HK1, AC091769.2, RNU6-883P, SYNPO2L, PLAU, AC063962.1, KAT6B, VDAC2, ENSG00000279814, PPIF, FAS, LIPA, IFIT5, SLC16A12-AS1, CEP55, RRP12, KAZALD1, LINC03191, NOLC1, RPL7P35, ENSG00000289954, SHTN1,
LINC02674, FAM24B, IKZF5, ACADSB, ENSG00000214807, RPL5P28, AC108448.1, AC127526.4, RPS29P20, ENSG00000285498, OR51M1, CCKBR, PPFIBP2, LMO1, DENND2B, LINC02709, AC124276.1, LINC00958, CALCB, LINC02751, NUCB2, ENSG00000277803, MPPED2, FBXO3, AC090138.1,
AC018716.2, AC116021.1, ENSG00000255007, MDK, ENSG00000243802, FOLH1, OR5M6P, ENSG00000238041, TIMM10, LPXN, ZFP91, GLYATL1-AS1, ENSG00000255139, LINC02739, STX3, TMEM109, TMEM109-DT, ENSG00000279549, PGA3, MYRF-AS1, INTS5, LBHD1, UQCC3, ESRRA, RASGRP2,
NEAT1, ENSG00000278217, ALDH3B2, FADD, RNF121, XNDC1N, XNDC1N-ZNF705EP-ALG1L9P, CLPB, LIPT2, LIPT2-AS1, SLCO2B1, WNT11, AP003119.3, NDUFC2, NDUFC2-KCTD14, ENSG00000255311, TMEM126B, SYTL2, PRSS23, ENSG00000279045, NAALAD2, LINC02756, CWC15, KDM4D, ENSG00000245552,
C11orf87, ZBTB16, ENSG00000289230, BACE1-AS, CXCR5, SLC5A4P1, CDON, FLI1, KCNJ5, AP000911.1, AC005912.2, TNFRSF1A, ENO2, ACSM4, NANOGNB, RIMKLB, ENSG00000249790, ENSG00000256155, ENSG00000256237, H4C16, AC073651.1, DERA, LMO3, PLEKHA5, ABCC9,
ENSG00000256482, BCAT1, KRAS, BHLHE41, AC022509.3, AC087257.1, ERGIC2, ENSG00000242314, PPHLN1, ZCRB1, PLEKHA8P1, SLC38A2, AC008083.3, FKBP11, MIR1293, ACVRL1, AAAS, ENSG00000275589, SCAT2, NCKAP1L, OR6C64P, MYL6, MYL6B-AS1, CS, ENSG00000257303,
PAN2, ARHGAP9, AVIL, SLC16A7, TAFA2, MIRLET7IHG, XPOT, RASSF3, RASSF3-AS1, MSRB3, AC022511.1, CPSF6, LOC124902964, AC079030.1, PPP1R12A, PPP1R12A-AS1, DUSP6, AC024909.1, ENSG00000257512, RN7SL737P, LOC100287148, AC084879.2, PGAM1P5, PAFAH1B2P2, RN7SL176P,
AC084364.3, KCTD10, HVCN1, ENSG00000255830, MIR4472-2, AC083806.3, PRKAB1, PRKAB1-AS1, RNU4-2, ENSG00000289401, BRI3BP, AC079949.2, ENSG00000265061, AC137590.2, EP400P1, NUP58, AL590787.1, ENSG00000223782, CDX2, LINC00445, ENSG00000215483, RGCC, LINC00563, AL159156.1, TBC1D4,
LOC780529, OBI1, LINC00382, SPRY2, AL355481.1, LOC105370315, ENSG00000232849, LINC00391, ENSG00000289887, ENSG00000233549, GPR183, ZIC5, ENSG00000229975, ENSG00000236053, ENSG00000279237, ARHGEF7, SOX1-OT, ENSG00000274922, C13orf46, AL355075.3, METTL17, TRAJ49, TRAJ33, TRAJ21, TRAJ20,
PRMT5, PRMT5-DT, ENSG00000270433, ENSG00000290642, DCAF11, PSME1, EMC9, AL136295.7, ENSG00000257503, AP4S1, STRN3, EGLN3, SPTSSA, PSMA6, TRAPPC6B, ENSG00000258636, ENSG00000289436, DOCK11P1, MIR4504, NIN, AL133485.3, DHRS7, SYT16, PPP2R5E, ENSG00000289290,
PLEKHG3, PCNX1, AC005280.1, ALDH6A1, RNA5SP387, ENSG00000280494, LINC02288, ZDHHC22, ADCK1, AC009396.2, LOC100421611, DGLUCY, SYNE3, SNORD114-23, SNORD114-22, MOK, ZNF839, LINC00605, GABRG3, FMN1, ENSG00000259280, BMF, GCHFR, GOLM2, ENSG00000289277,
SORD2P, SHF, AC051619.8, BLOC1S6, ENSG00000260170, AC090527.3, AC022467.1, GALK2, FGF7, AC020891.2, PRTG, AC068726.1, AC084781.1, BNIP2, ENSG00000259238, ANXA2, TLN2, DAPK2, ENSG00000259347, PIAS1, PAQR5, TLE3, ENSG00000235420, TSPAN3, AP3B2,
ENSG00000259569, ZNF710, ENSG00000284626, AC021422.1, FURIN, RCCD1, VPS33B, VPS33B-DT, AC068831.6, ENSG00000284946, AC106028.2, AC106028.4, ENSG00000272888, CHD2, MIR3175, LINC00924, AC015722.1, AC118658.1, AC015660.2, HBM, LINC00921, ENSG00000290183, HMOX2, NMRAL1, SEPTIN12,
SMIM22, AC005774.2, ENSG00000259899, ENSG00000262801, AC008915.1, UBFD1, EARS2, PALB2, DCTN5, PLK1, NSMCE1, NSMCE1-DT, SH2B1, AC133550.3, AC135048.2, ZNF423, ENSG00000279842, CYLD-AS2, LOC388282, CNOT1, AC040174.1, BEAN1-AS1, CBFB, PSMB10, ENSG00000261884,
NOB1, RNU6-23P, RPS27P26, TAT-AS1, ZFHX3, AC116667.1, LOHAN2, MAF, LINC01229, MAFTRR, MBTPS1, ENSG00000260018, LINC01082, ZCCHC14, ZFPM1, INPP5K, PITPNA-AS1, DPH1, ZZEF1, CYB5D2, ZNF232, ZNF232-AS1, ATP1B2, ENSG00000288748, ENSG00000288929,
AC118755.1, RNU11-2P, AC005224.1, LINC03227, ENSG00000230607, AC004702.1, KCNJ12, ENSG00000265060, LOC105371712, PPY2P, SNORD63, ENSG00000290928, CRLF3, NF1, MIR4733HG, CCL2, ENSG00000278860, RPL18AP12, SOCS7, ARHGAP23, PNMT, ENSG00000267595, TMUB2, ASB16-AS1, RPRML,
AC002558.3, HOXB3, MIR196A1, PRAC2, ATP5MC1, GIP, SPOP, H1-9P, COX11, STXBP4, MTMR4, ENSG00000289147, AC005901.1, BRIP1, METTL2A, DDX5, CEP95, LINC02563, NOL11, RPL17P41, LINC01028, KCNJ16, SSTR2, ENSG00000264860, ENSG00000264659,
UNC13D, WBP2, MFSD11, SRSF2, MIR636, SEC14L1, ENSG00000267737, TBC1D16, CHMP6, ASPSCR1, ENSG00000279744, ENSG00000288533, EMILIN2, ENSG00000289061, MYOM1, AP005202.1, LOC124904242, AP001120.1, ENSG00000279275, ENSG00000264289, RBBP8, AC090912.1, MIR4741, TTC39C, TAF4B,
KCTD1, LOC124904288, SMAD2, ENSG00000286583, SKA1, LOC105372126, AC105105.3, ENSG00000239659, LINC01926, CDH20, RELCH, PIGN, AC064801.1, LINC00305, KLF16, SMIM24, CREB3L3, SIRT6, ANKRD24, TIPE1, ENSG00000289543, GPR108, CERS4, ZNF414, SHFL,
MIR4322, ATG4D, CNN1, GCDH, DAND5, C19orf53, AC008686.1, TPM4, FAM32A, PGLS, PGLS-DT, MAP1S, PDE4C, LPAR2, ATP13A1, ENSG00000279039, LINC01224, ZNF254, PDCD5, ETV2, ZNF382, LGALS14, FBL, RPS19, LINC03078,
ZNF234, ENSG00000289428, APOC1, APOC1P1, CLASRP, RTN2, QPCTL, SNRPD2, SLC1A5, AC008622.2, BBC3, LOC124904731, PLA2G4C-AS1, HSD17B14, BAX, RPS11, LRRC4B, KLK13, ZNF649, ZNF28, TTYH1, TMEM86B, AC006116.6, ZNF416, ZNF8-ERVK3-1,
ZNF8-DT, ZNF8, GRASLND, ENSG00000290092, ID2, ASAP2, RRM2, E2F6, MIR3681HG, ENSG00000290030, ENSG00000235537, EFR3B, HADHA, HADHB, CENPA, CAPN13, ENSG00000223951, VIT, EIF2AK2, ENSG00000288994, VDAC1P13, SIX2, ENSG00000228481, ENSG00000239995, ENSG00000238018,
ENSG00000290071, AC007100.1, EHBP1-AS1, MEIS1, AC007403.1, SNRPG, PAIP2B, SPR, DGUOK-AS1, PCGF1, EVA1A-AS, AC068616.3, AC012355.1, ZNF892, ENSG00000289370, STARD7, TSGA10, LIPT1, ENSG00000273155, RPL39P16, AC093675.1, RGPD8, IL1A, AC012508.1, AC012508.2,
BIN1, MTCO1P18, ENSG00000232474, QTMAN-AS1, ENSG00000279166, MTCO1P45, SLC4A10, AC062022.2, AC009495.2, B3GALT1-AS1, STK39, NOSTRIN, METTL5, ENSG00000213981, ERICH2, ENSG00000234350, AC007405.2, ENSG00000288958, EVX2, HOXD1, HAGLR, NRAL, RNU6ATAC19P, ZNF804A, LOC105373780,
ENSG00000289205, ENSG00000280083, ENSG00000225979, SATB2, AOX1, BZW1, RNU6-440P, AC079354.3, CARF, WDR12, ENSG00000228111, PTH2R, AC019185.2, UNC80, AC108066.2, AC072062.1, BCS1L, ZNF142, EPHA4, AC079834.2, SERPINE2, TRIP12, NMUR1, HJURP, GBX2-AS1,
RAMP1, SRXN1, ENSG00000241690, C20orf141, AL109976.1, AP5S1, CDS2, PCNA, ENSG00000182621, DSTN, ENSG00000234104, XRN2, ENSG00000289431, LOC284788, DNMT3B, RPL35AP, NCOA3, AL121888.2, ENSG00000236352, RBM38, ENSG00000218018, ASMER1, LINC01549, RNA5SP490, ITSN1,
CRYZL1, LINC01700, MX1, TFF1, AGPAT3, LINC02554, XBP1, Z93930.2, RNU6-564P, AC004832.4, OSBP2, RFPL2, MIR4764, APOL4, MFNG, NPTXR, RPL3, SNORD43, SHISA8, GTSE1, GTSE1-DT, AC087430.1, IL5RA, THUMPD3-AS1, GHRL,
MTCO1P5, CRIP1P1, LINC00620, LINC00690, ENSG00000231304, RARB, ENSG00000272282, TGFBR2, KLHL25P1, ULK4, HIGD1A, ENSG00000280571, LZTFL1, CCRL2, CCR5AS, NBEAL2, VPS26BP1, FBXW12, NICN1, ENSG00000283189, ENSG00000242797, ESRG, SLMAP, WDR53P1, AC126121.2,
MAGI1, ENSG00000182921, ROBO1, GBE1, LOC105373997, OR5H5P, LOC105373999, TOMM70, LNP1, H2BP3, ZBTB20-AS5, IGSF11-AS1, FBXO40, KALRN, LOC124909426, ANAPC13, CEP63, ENSG00000288700, LINC01210, CLDN18, ZBTB38, ENSG00000279147, PLOD2, PFN2, ENSG00000278234,
GMPS, KCNAB1, AC091607.2, SSR3, ENSG00000240875, AC092954.1, ACTRT3, AC078802.1, RPL22L1, ECT2, NAALADL2, RNU6-681P, LOC124906348, CCDC39-AS1, CCDC39, AC125613.1, AP2M1, MAGEF1, LOC107986163, RFC4, LINC02043, P3H2, P3H2-AS1, CCDC50, OPA1,
EEF1A1P23, AC117469.1, XXYLT1, TNK2, ENSG00000224614, NSG1, ENSG00000288588, AC104656.1, ENSG00000289201, SLC34A2, AC097716.1, PGCKA1, RFC1, PDS5A, N4BP2, ENSG00000205794, BEND4, SHISA3, CNGA1, SNORA26, ENSG00000249735, MOB1B, CXCL5, ENSG00000287037, ENSG00000250560,
CDKL2, ENSG00000289186, PYURF, PIGY, PIGY-DT, HERC3, AC097478.2, AC097478.3, STPG2, CXXC4-AS1, TET2, CYP2U1-AS1, CYP2U1, LEF1-AS1, ETNPPL, GAR1, GAR1-DT, ENPEP, ARSJ, NDNF, ENSG00000250344, TRPC3-AS1, NUDT6, FAT4, LOC105377411,
PCDH18, ENSG00000145391, AC112236.2, ENSG00000201533, HHIP, HHIP-AS1, LINC02266, SLC10A7, ENSG00000288998, EDNRA, NR3C2, SH3D19, ENSG00000288637, LRAT, MTND2P33, ENSG00000287226, GASK1B, DDX60L, GALNT7-DT, ENSG00000290017, ASB5, ENSG00000289520, AC019193.2, LINC02363, CENPU,
ACSL1, ENSG00000289197, SLC25A4, PDLIM3, ENSG00000287486, LOC105374625, ICE1, ICE1-DT, DAP, DAP-DT, LINC02150, AC022140.1, NPR3, RAD1, BRIX1, UGT3A1, TTC33, ENSG00000249092, ANXA2R, ANXA2R-AS1, ISL1, SLC38A9, AC034245.1, RPL26P19, ENSG00000237705,
ENSG00000249981, ENSG00000250387, TNPO1, ENSG00000249085, HMGCR, AC008897.2, TBCA, AC108482.2, NR2F1, RNU1-140P, EFNA5, RN7SKP89, KCNN2, TRIM36, PGGT1B, AC008494.3, SEMA6A, TNFAIP8, ENSG00000249112, LINC02240, LOC105379158, IL4, ZCCHC10, ENSG00000287054, MTCYBP18,
MTND6P4, DCANP1, IL9, HNRNPA0, SMIM33, HARS2, HARS1, PCDHAC1, ENSG00000287726, SCGB3A2, SPINK13, MIR584, ENSG00000253865, ENSG00000254333, GABRG2, CCNG1, NUDCD2, HMMR, AC011369.1, GABRP, FBXW11, ENSG00000288799, STC2, ENSG00000250999, BTNL8,
MIR4638, AL033381.1, ENSG00000289842, FOXF2, MIR6720, AL138885.2, JARID2, ID4, PRL, MRS2, TDP2, ACOT13, CARMIL1, H3C1, H4C1, ENSG00000291336, ENSG00000290055, HMGN4, H4C9, ENSG00000290032, ENSG00000217862, OR2U1P, FLOT1, ENSG00000272273, MPIG6B,
KIFC1, LOC124900228, BRPF3, ENSG00000246982, STK38, PI16, NFYA, OARD1, TREML1, ENSG00000290034, UBR2, RPL7L1, ENSG00000220614, RCAN2, CYP39A1, SLC25A27, PLA2G7, CD2AP, ENSG00000270761, CRISP1, GSTA4, RN7SK, HMGCLL1, AL646090.2, ENSG00000230910,
COL12A1, RNU6-84P, AL132875.3, RNA5SP210, TENT5A, PNRC1, PNRC1-DT, RRAGD, ENSG00000216378, LIN28B, TUBE1, FAM229B, TRAPPC3L, CALHM5, CALHM4, ASF1A, FABP7, CLVS2, AL591428.1, CENPW, YAP1P3, ECHDC1, MTCL3, ENSG00000255330, STX7,
ENSG00000234567, ENSG00000223586, PPIL4, ULBP2, RSPH3, TAGAP-AS1, AL031121.3, THBS2, LINC02983, ENSG00000273084, LOC107986763, NXPH1, LOC105375148, SNX13, ENSG00000279048, HDAC9, FERD3L, MACC1, GIRGL, CBX3, HNRNPA2B1, MIR196B, EVX1-AS, CPVL, ENSG00000196295,
PDE1C, AC018637.1, FLJ20712, AC007652.1, RPS17P13, TRGV7, ENSG00000106540, AC004837.3, H2AZ2, ENSG00000290107, LINC01447, ZPBP, ENSG00000287521, ENSG00000289059, ENSG00000281008, AC006043.1, SEMA3D, LINC02932, CYP51A1-AS1, SEM1, ENSG00000231764, MIR4658, EPO, ATXN7L1, IFRD1,
ENSG00000279288, GPR85, SSU72L6, GPR37, ENSG00000280347, ENSG00000274500, ENSG00000278055, AC058791.1, MKLN1-AS, ENSG00000273297, BPGM, KIAA1549, MKRN1, TRBV13, ENSG00000290816, CNTNAP2, RNA5SP249, PRKAG2-AS2, RNA5SP250, ENSG00000253887, LOC100419761, SGCZ, MTUS1-DT, PSD3, EGR3,
ENSG00000253535, AC108449.2, AC084262.1, MBOAT4, TTI2, SNORD13, BUD31P1, ENSG00000279099, AC137579.1, RAB11FIP1, NSD3, AC016813.1, POLB, ENSG00000253688, LYPLA1, XKR4, GGH, LINC00251, CRH, PREX2, PRDM14, LACTB2, XKR9, ENSG00000285579, UBE2W,
ENSG00000258677, RNU6-1197P, ZFHX4, ENSG00000288756, LOC105375924, LRRCC1, AC100801.1, PSKH2, PARAIL, ENSG00000275103, SDC2, CPQ, AP002907.1, ENSG00000253633, ENSG00000253477, ENSG00000285982, OXR1, AP000428.1, AC064802.1, RAD21, RAD21-AS1, MIR3610, TNFRSF11B, HAS2, TMEM65,
PRNCR1, ENSG00000200304, AC083843.2, ENSG00000289405, ENSG00000253288, FOXH1, CDC37L1, CDC37L1-DT, RCL1, PTPRD, NFIB, NFIB-AS1, FREM1, TTC39B, CCDC171, ENSG00000224854, ELAVL2, LINC03106, TEK, C9orf72, NUDT2, KIF24, AL355377.4, ENSG00000244213, CLTA,
ZBTB5, LINC01410, LOC124906869, TJP2, UBQLN1, UBQLN1-AS1, NTRK2, SNORA84, MIR3651, BICD2, FAM120A, FBP2, LOC105376174, TEX10, TMEM38B, LOC340512, MTND2P11, PALM2AKAP2-AS1, DELEC1, LOC101929116, AK1, FIBCD1, AIF1L, GTF3C4, DDX31,
CACFD1, SARDH, CAMSAP1, CD99, RNA5SP499, LOC105373133, GPM6B, GEMIN8, LOC124905268, MIR4768, CXorf58, APOO, ENSG00000226781, EFHC2, RBM3, AC115618.1, SUV39H1, HDAC6, ENSG00000289245, ENSG00000227486, KLF8, MTMR8, DLG3, TSIX, LOC124905202,
PABPC5, PABPC5-AS1, TBC1D8B, CLDN2, ENSG00000241743, ATP1B4, CUL4B, MIR3672, CHCHD2P1, ENSG00000235189, LINC02243, ATP11C, SOX3, KDM5D, KDM5D-DT, RERE, CLCN6, MTHFR, ENSG00000235829, EPHA2, ENSG00000291077, RNU1-5P, ENSG00000284710, CDA, PINK1,
MIR6084, EIF4G3, RCAN3, SYF2, AL031432.4, PAFAH2, PIGV, SNHG12, SNORA44, SNORA16A, AL161638.2, ENSG00000284543, THRAP3, SNORA55, TRIT1, TMCO2, ZFP69, CTPS1, PPIH, RNU6-880P, MED8, SZT2, LOC107984948, RNF220, RNU5F-1,
PTCH2, MAST2, ENSG00000232467, MKNK1-AS1, AL135960.1, TXNDC12, LOC124900439, SSBP3, ACOT11, MROH7, MROH7-TTC4, AL603840.1, ENSG00000236646, RPL19P3, LEPR, C1orf141, IL23R, LINC01707, LINC03102, NEGR1-IT1, USP33, RNA5SP22, HNRNPA3P14, PRKACB, ENSG00000271576,
MCOLN2, ZNHIT6, LMO4, HFM1, EPHX4, ENSG00000289483, DR1, ENSG00000223745, F3, ENSG00000288736, RWDD3, RWDD3-DT, LOC105379825, DPYD, HMGB3P10, TRMT13, SASS6, LINC01307, MYBPHL, AMPD2, GNAT2, SLC6A17-AS1, LRIG2, LRIG2-DT, AL591742.2,
RPL26P10, CASQ2, PTGFRN, AL157904.1, AL359915.1, ENSG00000249798, PDZK1, BCL9, AC241644.2, RNVU1-3, ENSG00000206828, LINC00869, UBE2D3P3, RNU6-1309P, PI4KB, AL391069.3, MRPL9, OAZ3, THEM4, AL450992.1, SPRR2D, SPRR2C, ILF2, AL358472.3, MIR5698,
EFNA4, EFNA4-EFNA3, ARHGEF2, LMNA, RHBG, MEF2D, AL590666.4, AL590666.5, LINC02772, AL138899.1, IFI16, ENSG00000287040, ATP1A4, AL121985.1, USF1, ENSG00000289121, DEDD, ENSG00000285636, ENSG00000228289, PBX1, RNU6-171P, TMCO1, CD247, MIR557, RPL7AP21,
GORAB, GORAB-AS1, FMO1, PRRC2C, PAPPA2, RASAL2, ENSG00000232096, LAMC2, RNU6-501P, ENSG00000234678, ENSG00000288925, LOC105371689, PLEKHA6, ENSG00000226330, RBBP5, SLC26A9, AVPR1B, AVPR1B-DT, AC244035.2, SYT14, KCNH1, ENSG00000234233, NSL1, TATDN3, AL606537.1,
ENSG00000283518, ESRRG, ENSG00000229016, TGFB2, ENSG00000232480, SNX2P1, XRCC6P3, MTARC1, ENSG00000228437, RN7SKP49, ENSG00000237193, ARF1, H2BC27P, RNF187, EGLN1, ENSG00000289057, LNCATV, CHRM3, AL451007.2, C1orf202, AL139280.2, IL15RA, AC044784.1, ENSG00000228027, AL157392.4,
MINDY3, PLXDC2, NEBL, SKIDA1, MLLT10, ENSG00000279631, KIAA1217, RN7SKP241, GAD2, KIF5B, NRP1, LINC01264, ZNF32-AS1, CEP164P1, ZFAND4, GDF2, ERCC6, ENSG00000226200, AC022537.1, THAP12P3, ENSG00000285958, PCDH15, ENSG00000254271, PALD1, DDIT4-AS1,
POFUT4, ENSG00000279689, AL596247.1, NDUFA8P1, ENSG00000214584, PRXL2A, GRID1-AS2, ACTA2, ENSG00000275693, IFIT2, LOC124902477, RNY3P12, IDE, KIF11, ENSG00000234026, PGAM1, GOT1-DT, OLMALINC, ENSG00000289301, FBXW4, SUFU, RPS15AP29, NT5C2, ENSG00000229256, MIR936,
LOC105378482, DUSP5, SMC3, AL158163.1, PNLIPRP1, PNLIPRP2, BAG3, WDR11, WDR11-DT, ATE1, TACC2, IFITM1, AC136475.9, ENSG00000287935, ENSG00000229671, TSPAN32, ENSG00000274740, NAP1L4, TSSC2, OR51A7, ENSG00000290651, ENSG00000221031, OR52L2P, HPX, LOC644169,
ENSG00000170688, TUB, RIC3, RIC3-DT, MICAL2, AC013549.3, RASSF10, ENSG00000254670, PSMA1, ENSG00000256206, ENSG00000253072, MIR6073, RPL34P24, PTPN5, ENSG00000171714, ENSG00000254456, BBOX1, LINC01616, CD59, NAT10, EHF, ENSG00000270491, SLC1A2, PAMR1, MIR3973,
LINC01499, AMBRA1, SLC43A3, YPEL4, CLP1, CTNND1, RN7SKP192, OR10V1, MS4A3, PRPF19, ENSG00000257052, TMEM258, FEN1, MIR611, TUT1, ENSG00000255508, ENSG00000271100, TRMT112, ATG2A, ARL2, ARL2-SNX15, TM7SF2, CAPN1, CAPN1-AS1, CDC42EP2,
TIGD3, ENSG00000289259, BANF1, EIF1AD, RHOD, KDM2A, GRK2, ENSG00000287725, LINC02747, ENSG00000254924, ENSG00000238048, RNU7-105P, ARAP1, STARD10, P2RY6, AP001972.1, MIR5579, TENM4, RAB30, ENSG00000250257, EED, TRIM77, DEUP1, TAF1D, BKGD,
ENSG00000284057, AMOTL1, AP002383.2, ENSG00000270578, ENSG00000255039, PGR, ENSG00000282728, BIRC3, LOC102723838, RNU7-159P, GRIA4, AP003173.1, ZC3H12C, CRYAB, HTR3B, PAFAH1B2, ENSG00000254678, CEP164, AP000892.1, DPAGT1, ENSG00000289124, AP001360.3, ARHGEF12, LOC101929227, TRPC6P5,
AP000755.2, HSPA8, AP000926.2, ENSG00000290695, ESAM-AS1, ROBO4, ENSG00000255027, ETS1-AS1, ENSG00000240121, APLP2, WNK1, RAD52, ERC1, AC004803.1, ENSG00000256969, ENSG00000272921, ANO2, C12orf57, RNU7-1, U47924.2, ENSG00000285142, RPS20P29, RNU6-275P, AICDA, CLEC2A,
OLR1, GABARAPL1, KLRK1-AS1, MAGOHB, GPRC5D-AS1, PLBD1-AS2, WBP11, C12orf60, PDE6H, MGST1, PYROXD1, GYS2, CMAS, ENSG00000278969, AC019209.1, INTS13, TM7SF3, BMAL2, AMN1, AMN1-AS1, AC016957.2, AC026356.1, FGD4, LINC02400, NELL2,
LOC124900322, AC004241.4, COL2A1, SNORA2C, MIR1291, CCNT1, LMBR1L, FAM186A, DIP2B, SLC11A2, SMAGP, KRT8, PCBP2, LINC02381, CD63, GDF11, DGKA, RNF41, RBMS2, MARS1, TSFM, ENSG00000258184, TBK1, GNS, RAB11AP2,
ENSG00000251301, LINC02444, LIN7A, RPL6P25, ALX1, RLIG1, KITLG, LOC105369885, AC010201.1, AC084365.1, BTG1, ENSG00000245904, ENSG00000257345, NUDT4, ENSG00000257252, AC073655.2, AMDHD1, CCDC38, ENSG00000289949, ENSG00000275971, LOC101928937, MYBPC1, DRAM1, RPL9P24, NUP37,
PARPBP, C12orf42, UQCC6, EID3, AC079851.1, ENSG00000257773, RIC8B, ENSG00000257545, ENSG00000257426, SART3, ISCU, PPP1CC, ERP29, AC004217.1, OAS1, AC125603.4, FBXW8, AC131159.1, HSPB8, HSPB8-AS1, AC004263.1, RHOF, PSMD9, ENSG00000256950, AC069503.4,
RNU7-170P, ENSG00000256128, AC148477.4, AL512652.1, ENSG00000231650, MTCO3P2, C1QTNF9, ENSG00000231417, ENSG00000273628, ENSG00000251299, RNU6-78P, USP12, ENSG00000230641, RASL11A, AL354674.1, ENSG00000215049, KATNAL1, UBE2L5, USPL1, STARD13, MAB21L1, TRPC4, ENSG00000287477, UFM1, RNU6-56P,
COG6, ENSG00000230710, ENSG00000233821, RB1, RB1-DT, KCNRG, AL158195.1, RNASEH2B, SERPINE3, DHRS12, ENSG00000231856, ENSG00000279677, MIR759, AL450423.2, AL354821.1, RNU7-88P, DIAPH3, MIR4704, EDNRB, ENSG00000288038, SOX21, SOX21-AS1, DNAJC3, DNAJC3-DT, RN7SL164P,
RAP2A, AL442067.3, DOCK9, CLYBL-AS2, MIR4705, TPP2, AL138689.1, AL136964.1, MIR8073, COL4A2-AS1, AL353704.2, ENSG00000229723, TMEM253, TRAJ59, TRAJ60, TRD-AS1, TRAJ48, SLC7A7, MRPL52, SLC7A8, ZFHX2, AL161663.2, NOVA1, MIR4307HG, ENSG00000286479,
G2E3, NUBPL, ENSG00000257155, AL352984.1, RNU6-8, BAZ1A-AS1, SRP54, ENSG00000258704, NKX2-8, FOXA1, TTC6, SEC23A, SEC23A-AS1, PNN, FKBP3, ERO1A, DDHD1, DDHD1-DT, MIR4308, LOC124903324, ACTR10, DAAM1, MTHFD1, ENSG00000234911, ZBTB25,
ZBTB1, MAX, ENSG00000214759, RPL21P7, AL355076.2, PALS1, PIGH, AL121820.2, RBM25, LIN52, AC005479.1, FCF1, AREL1, VASH1, AHSA1, VIPAS39, NRXN3, FLRT2, FLRT2-AS1, RNU6-835P, FOXN3, PSMC1, TRIP11, ENSG00000279593, GSC,
TUNAR, LOC105370645, ANKRD9, MIR4309, RPL23AP11, INF2, LINC02248, ENSG00000252868, KATNBL1, ENSG00000259307, ENSG00000259405, MAP1A, PDIA3, CATSPER2P1, FRMD5, SORD, SECISBP2L, ATP8B4, SLC27A2, TEX9, TCF12, ALDH1A2, RNF111, AC092757.3, RNU5B-1,
IGDCC3, RNU6-1, SKOR1-AS1, LOC105370873, RPLP1, LINC02205, UACA, MYO9A, HEXA, HEXA-AS1, ENSG00000260729, ADPGK, ADPGK-AS1, ISLR2, ISLR2-AS1, STRA6, AC090826.2, SIN3A, ENSG00000259652, AC090181.2, HMG20A, PEAK1, AC090260.1, CRABP1, CHRNA5,
CHRNB4, ENSG00000289561, ENSG00000285974, BTBD1, MIR4515, TM6SF1, AC024270.5, ENSG00000291159, ENSG00000254779, LOC105370947, RNU7-79P, DET1, ENSG00000173867, ANPEP, ENSG00000225193, RN7SL736P, LINC01585, ENSG00000289017, MCTP2, ENSG00000280048, TTC23, LRRC28, AC015712.1, GCAWKR, HBQ1,
CAPN15, ENSG00000277142, TRAF7, SNHG19, MLST8, AC087190.1, AC010333.3, ENSG00000279490, GDE1, PRKCB, RBBP6, AQP8, RNY1P10, RABEP2, ENSG00000290680, ENSG00000238045, LOC112694756, ZNF48, ZNF771, ZNF629, BCL7C, AC135048.3, ORC6, SIAH1, NKD1,
SALL1, LOC105371256, TOX3, CHD9NB, AC106738.1, ENSG00000259725, BBS2, MT2A, ENSG00000205361, ENSG00000291095, ENSG00000260186, ENSG00000261144, LOC124903780, AC009055.2, LCAT, HAS3, SNTB2, AARS1, ENSG00000260156, IST1, ENSG00000263311, LINC01572, AC087565.1, CPHXL, ENSG00000261313,
AC027279.2, ATMIN, PKD1L2, LOC101928392, CEDORA, MTHFSD, FLJ30679, AC126696.1, BANP, ZFPM1-AS1, DBIL5P, ENSG00000279340, ANKFY1, ENSG00000262519, PELP1, PELP1-DT, GLTPD2, NLGN2, TMEM256, ENSG00000262481, ENSG00000275011, LOC124903916, KRABD2, AC135178.4, GAS7,
AC005548.1, LINC00670, ARHGAP44, ARHGAP44-AS1, LINC02096, ENSG00000226478, USP32P1, PEMT, AC020558.1, B9D1, AC124066.1, SPECC1, DHRS7B, AC005697.3, SLC46A1, NSRP1, hsa-mir-423, MIR423, MIR3184, CPD, AC011840.2, AC005562.1, ENSG00000248121, ENSG00000290395, ENSG00000278977,
MIR4724, CCT6B, ZNF830, LYZL6, HNF1B, PSMB3, PLXDC1, ORMDL3, LRRC3C, AC090844.2, IGFBP4, CCR7, KRT222, ENSG00000264058, KRT15, NKIRAS2, DNAJC7, BRCA1, NBR2, LINC00910, ENSG00000288909, MIR2117HG, MIR2117, UBTF, ENSG00000288877,
ENSG00000271222, CCDC43, ENSG00000279879, ENSG00000291175, MYL4, ENSG00000239552, HOXB8, MIR3185, ENSG00000277542, TAC4, ENSG00000250282, MSI2, SUPT4H1, YPEL2, TUBD1, AC025048.7, MED13, CYB561, BPTF, MRPS7, GGA3, SMIM5, SNHG20, SCARNA16, MIR6516,
AC068594.1, ENSG00000279572, CANT1, AC100791.2, LINC01979, CCDC40, GAA, NOTUM, LINC01925, MYL12A, AP005329.3, AP000897.1, GACAT2, AP000864.1, RN7SL362P, AC006557.3, RNU6-702P, ENSG00000289624, RIOK3, AC018697.1, SS18, AC015961.1, CELF4, MIR924, ENSG00000288545,
ATP5F1A, ST8SIA5, ST8SIA5-DT, ENSG00000264971, RAB27B, ENSG00000267325, ST8SIA3, AC104365.2, RNF152, ENSG00000275448, ENSG00000263958, RN7SL401P, ZNF407, ZNF407-AS1, AC103808.1, AC103808.3, BSG, REEP6, PCSK4, AC005256.1, DPP9, KDM4B, DUS3L, MIR6791, ARHGEF18,
AC022146.2, WDR83OS, ENSG00000269590, CALR, ASF1B, ADGRL1-AS1, ADGRL1, AC011509.1, ENSG00000279198, USE1, ENSG00000273654, CRTC1, SUGP2, ARMC6, ENSG00000259242, BNIP3P14, ENSG00000268620, ENSG00000269012, POP4, ENSG00000289187, ZNF181, AC020910.5, LINC02965, GRAMD1A, ENSG00000269303,
IGFLR1, ZNF529, ZNF529-AS1, ZNF793, ZNF793-AS1, SPRED3, ENSG00000267375, LGALS4, IFNL4, TIMM50, COQ8B, TMEM91, ZNF574, GRIK5, ENSG00000213904, PLAUR, CEACAM16-AS1, ENSG00000252200, APOE, ERCC2, PPP1R13L, POLR1G, EML2, MIR330, IGFL4,
IGFL2, PNMA8A, ENSG00000279161, DHDH, TEAD2, DKKL1, KLK10, ENSG00000269388, LINC01530, VN1R6P, ENSG00000274892, ENSG00000270347, NDUFA3, OSCAR, LENG8, DNAAF3-AS1, ZNF865, ZNF154, ZNF606, ZNF606-AS1, ZSCAN22, LOC105372480, ENSG00000232057, ENSG00000224128, AC108025.1,
LOC100506274, LINC01871, LPIN1, LOC100506474, LINC00276, RN7SL104P, GACAT3, ENSG00000234207, ASXL2, AC013472.3, GCKR, ENSG00000230046, QPCT, ENSG00000290100, ATL2, LINC02613, TMEM178A, PKDCC, RNU6-137P, C1GALT1C1L, AC009236.2, PRKCE, PIGF, AC073283.2, MSH2,
VN1R18P, ERLEC1, ENSG00000115239, ENSG00000235937, CIMIP6, ENSG00000228590, AC009970.1, ENSG00000271134, CCT4, MDH1, WDPCP, VPS54, PELI1, AC012368.1, ENSG00000289533, BMP10, ANTXR1, ANXA4, AC016700.3, DCTN1, TTC31, CCDC142, LRRTM4-AS1, ENSG00000286260, LRRTM1,
AC079896.1, CHMP3, ENSG00000204685, AC092675.1, TBC1D8, TBC1D8-AS1, SNORD89, MAP4K4, ENSG00000205716, LINC01159, GCC2-AS1, AC011753.2, AC092645.2, CHCHD5, ENSG00000231747, IL1RN, SLC35F5, LINC01191, PTPN4, ENSG00000286481, GYPC, IWS1, ENSG00000237722, MIR4784, NCKAP5,
CCNT2, ENSG00000224043, CXCR4, NXPH2, MTCO3P5, LOC124906080, QTMAN, ENSG00000232606, ENSG00000287115, MTND2P20, ENSG00000227682, AC074099.1, NR4A2, RNU6-1006P, MYO3B, DLX2, DLX2-DT, ITGA6, ENSG00000232788, GPR155, HOXD3, AC074286.1, RBM45, RNU7-104P, ITGA4,
ENSG00000213601, SLC40A1, NAB1, MYO1B, MYO1B-AS1, NABP1, LINC01825, HSPD1, SATB2-AS1, FTCDNL1, TYW5, MAIP1, SPATS2L, RNU1-133P, NIF3L1, PPIL3, RNU6-762P, AC007679.1, INO80D, ZDBF2, MIR2355, PIKFYVE, ENSG00000289113, ENSG00000234281, ENSG00000237525,
LINC00607, TMBIM1, WNT6, NHEJ1, ENSG00000232789, AC019211.1, MIR5702, LOC124900533, FBXO36, SP140L, ENSG00000279964, AC009407.1, PTMA, ENSG00000289018, SH3BP4, AC112721.1, AC104667.1, ENSG00000219159, HDLBP, SEPTIN2, TRIB3, SMOX, AL121781.1, AL121890.5, CRLS1,
LRRN4, ENSG00000228482, AL136460.1, ENSG00000280229, CST13P, ENSG00000286117, TM9SF4, POFUT1, PLAGL2, XPOTP1, ROMO1, NFS1, AL035420.1, NORAD, AL034422.1, AL109614.1, AL118522.1, SYS1, SULF2, SNAI1, PFDN4, LINC01441, GNAS, CDH26, LOC105372705,
LSM14B, ENSG00000289236, RNU1-134P, IQSEC3P3, HSPA13, AJ009632.2, ENSG00000287109, MAP3K7CL, DONSON, LINC01426, ENSG00000234703, RNA5SP491, HLCS, HLCS-AS1, AP001432.1, AP001407.1, ENSG00000289927, ENSG00000205622, ENSG00000237609, ENSG00000184012, LINC00112, LINC00479, ZBTB21, UMODL1, PDE9A,
DNMT3L, ENSG00000289857, UBE2G2, ENSG00000236519, COL6A1, ENSG00000253460, ENSG00000253481, UFD1-AS1, C22orf39, CLDN5, TRMT2A, RANBP1, BCRP2, IGLVV-58, ENSG00000275772, CABIN1, LOC105372969, ENSG00000285690, IGLL3P, ENSG00000232050, Z97353.2, AL008638.4, ZNRF3-AS1, THOC5, ASCC2
